3'(2'),5'-bisphosphate nucleotidase activity
Pseudomonas aeruginosa PAO1, Gene Ontology annotations

Catalysis of the reaction: adenosine 3',5'-bisphosphate + H2O = adenosine 5'-phosphate + phosphate.

Identifier: GO:0008441
Synonyms: 3'(2'),5' bisphosphate nucleotidase activity
Parent terms: is a nucleotidase activity
Aspect: molecular function
Evidence codes: IBA biological aspect of ancestor; IEA electronic annotation

Genes annotated directly (1):
- cysQ (3'(2'),5'-bisphosphate nucleotidase CysQ): enables, IEA; IBA
